GO term: malate dehydrogenase (decarboxylating) (NADP+) activity
Species: Escherichia coli K-12
Database: Gene Ontology annotations
Description: Catalysis of the reaction: (S)-malate + NADP+ = pyruvate + CO2 + NADPH.
Identifier: GO:0004473
Parent terms: is a malic enzyme activity; is a oxidoreductase activity, acting on the CH-OH group of donors, NAD or NADP as acceptor
Aspect: molecular function
Evidence codes: IBA biological aspect of ancestor; IDA direct assay; IEA electronic annotation; IMP mutant phenotype

Genes annotated directly (1):
- maeB (malate dehydrogenase (oxaloacetate-decarboxylating) (NADP(+))): enables, IMP PMID:11092847; IDA PMID:17557829; IEA; IBA
